sorted
Homo sapiens, Harmonizome dataset GeneRIF Biological Term Annotations

Set type: biological term
Association: gene-biological term associations from literature-supported statements describing functions of genes
Measurement: association by literature curation

Genes (34):
- AP1M1 (adaptor related protein complex 1 subunit mu 1)
- CCL20 (C-C motif chemokine ligand 20)
- CD4 (CD4 molecule)
- CD44 (CD44 molecule (IN blood group))
- CD81 (CD81 molecule)
- CD9 (CD9 molecule)
- CNNM4 (cyclin and CBS domain divalent metal cation transport mediator 4)
- DPP4 (dipeptidyl peptidase 4)
- FCGRT (Fc gamma receptor and transporter)
- FGF1 (fibroblast growth factor 1)
- FGFR1 (fibroblast growth factor receptor 1)
- FGFR2 (fibroblast growth factor receptor 2)
- FGFR3 (fibroblast growth factor receptor 3)
- FGFR4 (fibroblast growth factor receptor 4)
- FN1 (fibronectin 1)
- FOXP3 (forkhead box P3)
- HSPB1 (heat shock protein family B (small) member 1)
- IL2RA (interleukin 2 receptor subunit alpha)
- INS (insulin)
- ITGA4 (integrin subunit alpha 4)
- ITGA5 (integrin subunit alpha 5)
- ITGB1 (integrin subunit beta 1)
- PICK1 (protein interacting with PRKCA 1)
- PMEL (premelanosome protein)
- PROM1 (prominin 1)
- PTGFRN (prostaglandin F2 receptor inhibitor)
- RAB11A (RAB11A, member RAS oncogene family)
- RNF41 (ring finger protein 41)
- SDC1 (syndecan 1)
- SELP (selectin P)
- SLC6A4 (solute carrier family 6 member 4)
- TFRC (transferrin receptor)
- TSC2 (TSC complex subunit 2)
- USP8 (ubiquitin specific peptidase 8)
